# anaphase-promoting complex

Organism: Drosophila melanogaster
Source: Gene Ontology annotations
Aspect: cellular component
Evidence codes: IBA biological aspect of ancestor; IDA direct assay; IEA electronic annotation; IGI genetic interaction; IPI physical interaction; ISS sequence or structural similarity; NAS non-traceable author statement; TAS traceable author statement

A ubiquitin ligase complex that degrades mitotic cyclins and anaphase inhibitory protein, thereby triggering sister chromatid separation and exit from mitosis. Substrate recognition by APC occurs through degradation signals, the most common of which is termed the Dbox degradation motif, originally discovered in cyclin B.

Genes annotated directly (18):
- APC10 (Anaphase Promoting Complex subunit 10): part of, NAS PMID:17878237; IEA; IBA
- APC4 (Anaphase Promoting Complex subunit 4): part of, NAS PMID:17878237; IEA; ISS; IBA
- APC7 (Anaphase Promoting Complex subunit 7): part of, IPI with Cdc27, Cdc23 PMID:17878237; NAS PMID:17878237; IBA
- Cdc16 (Cell division cycle 16): part of, NAS PMID:17878237; IBA
- Cdc23 (Cell division cycle 23): part of, IPI with APC7 PMID:17878237; NAS PMID:17878237; IEA; IBA
- Cdc27 (Cell division cycle 27): part of, IPI with APC7 PMID:17878237; NAS PMID:17878237; IBA
- CG15237 (uncharacterized protein): part of, IEA
- CG31687 (uncharacterized protein): part of, IEA
- CG33981 (uncharacterized protein): part of, IEA; IBA
- CG3457 (uncharacterized protein): part of, IEA
- cort (cortex): part of, IBA
- fzr (fizzy-related): part of, IDA PMID:16195415; NAS PMID:17878237; IBA
- fzr2 (fizzy-related 2): part of, IBA
- fzy (fizzy): part of, IDA PMID:16195415; NAS PMID:17878237; ISS; IBA
- ida (imaginal discs arrested): part of, TAS PMID:14616073; NAS PMID:17878237; IEA; IBA; 1 more
- lmgA (lemming A): part of, NAS PMID:17878237; IDA PMID:22417125; IEA; IBA
- mr (morula): part of, TAS PMID:14616073; NAS PMID:17878237; IDA PMID:22417125; IBA
- shtd (shattered): part of, TAS PMID:14616073; IGI with fzr PMID:17689521; NAS PMID:17878237; IEA; 1 more

Identifier: GO:0005680
Synonyms: anaphase promoting complex; cyclosome
Parent terms: is a nuclear ubiquitin ligase complex; is a cullin-RING ubiquitin ligase complex
